microRNA set: AACAAAC
Species: Homo sapiens
Database: miEAA, miRBase Seed family mature

microRNAs (2):
hsa-miR-5688 hsa-miR-495-3p
